abnormal bone marrow cell morphology/development
Mus musculus, Mouse Genome Informatics, Mammalian Phenotype annotations of single-gene genotypes

any structural anomaly of the cells found in the bone marrow

Identifier: MP:0002398
Parent terms: is a abnormal hematopoietic system morphology/development
Child terms with annotated genes: abnormal bone marrow cell number (156); abnormal megakaryocyte progenitor cell morphology (23); abnormal myeloblast morphology/development (340); abnormal proerythroblast morphology (74); abnormal common myeloid progenitor cell morphology (103); abnormal common lymphocyte progenitor cell morphology (21); abnormal erythroid progenitor cell morphology (100); abnormal bone marrow hematopoietic cell morphology (98)
Further genes annotated only to more specific terms: 612

Genes whose perturbation gives this phenotype (75):
- Ptprc (protein tyrosine phosphatase receptor type C): Ptprc<tm1Mak>/Ptprc<tm1Mak> PMID:18779349
- Gimap5 (GTPase, IMAP family member 5): Gimap5<m1Btlr>/Gimap5<m1Btlr> PMID:20190135
- Rad50 (RAD50 double strand break repair protein): Rad50<tm2Jpt>/Rad50<tm2Jpt> PMID:12208847; Rad50<tm2Jpt>/Rad50<tm2Jpt> PMID:16357220
- Il31ra (interleukin 31 receptor A): Il31ra<tm1Ngh>/Il31ra<tm1Ngh> PMID:17379091
- Wipf1 (WAS/WASL interacting protein family, member 1): Wipf1<tm1Geha>/Wipf1<tm1Geha> PMID:17086554
- Npm1 (nucleophosmin 1): Npm1<tm1Hft>/Npm1<+> PMID:23226219
- Gon4l (gon-4 like): Gon4l<justy>/Gon4l<justy> PMID:20530203
- Ppt2 (palmitoyl-protein thioesterase 2): Ppt2<tm1Hof>/Ppt2<tm1Hof> PMID:14528005
- Il6st (interleukin 6 signal transducer): Il6st<tm2Thir>/Il6st<tm2Thir> PMID:10661409; Il6st<tm3Thir>/Il6st<tm3Thir> PMID:10661409
- Gadd45b (growth arrest and DNA-damage-inducible 45 beta): Gadd45b<tm1Daa>/Gadd45b<tm1Daa> PMID:16170381
- Gt(ROSA)26Sor (gene trap ROSA 26, Philippe Soriano): Gt(ROSA)26Sor<tm2(H1/tetO-RNAi:Kdm1a)Arte>/Gt(ROSA)26Sor<+> PMID:22699452
- Ikbkg (inhibitor of kappaB kinase gamma): Ikbkg<tm1Mka>/Ikbkg<+> PMID:10911991
- Cdkn1a (cyclin dependent kinase inhibitor 1A): Cdkn1a<tm1Tyj>/Cdkn1a<tm1Tyj> PMID:16651620
- Abcg2 (ATP binding cassette subfamily G member 2 (Junior blood group)): Abcg2<tm1.1Ssf>/Abcg2<tm1.1Ssf> PMID:23954234
- Htra2 (HtrA serine peptidase 2): Htra2<mnd2>/Htra2<mnd2> PMID:18288109
- Matk (megakaryocyte-associated tyrosine kinase): Matk<tm1Sor>/Matk<tm1Sor> PMID:16574955
- Il13ra2 (interleukin 13 receptor, alpha 2): Il13ra2<tm1Gru>/Il13ra2<tm1Gru> PMID:12642602
- Csf3r (colony stimulating factor 3 receptor): Csf3r<tm1Link>/Csf3r<tm1Link> PMID:8934575
- Jam2 (junction adhesion molecule 2): Jam2<tm1.2Rha>/Jam2<tm1.2Rha> PMID:21868569
- Sf3b1 (splicing factor 3b, subunit 1): Sf3b1<tm1Hko>/Sf3b1<+> PMID:25481243
- Kmt2e (lysine (K)-specific methyltransferase 2E): Kmt2e<tm1.1Hjf>/Kmt2e<tm1.1Hjf> PMID:18952892
- Ifng (interferon gamma): Ifng<tm1.1Hayg>/Ifng<tm1.1Hayg> PMID:25342713
- Cbfb (core binding factor beta): Cbfb<tm4Ppl>/Cbfb<+> PMID:20478528
- Lmbr1l (limb region 1 like): Lmbr1l<em1Btlr>/Lmbr1l<em1Btlr> PMID:31073040
- Sipa1 (signal-induced proliferation associated gene 1): Sipa1<tm1Nm>/Sipa1<tm1Nm> PMID:12892713
- Cbl (Cbl proto-oncogene): Cbl<tm1Ddlb>/Cbl<tm1Ddlb> PMID:9671496
- Asxl1 (ASXL transcriptional regulator 1): Asxl1<tm1.1Mjxu>/Asxl1<+> PMID:24255920
- Dkc1 (dyskeratosis congenita 1, dyskerin): Dkc1<tm1Ppp>/Dkc1<+> PMID:12522253
- Runx1 (runt related transcription factor 1): Runx1<tm3Itan>/Runx1<tm3Itan> PMID:20139099; Runx1<tm1Yg>/Runx1<tm1Yg> PMID:20139099
- Fig4 (FIG4 phosphoinositide 5-phosphatase): Fig4<plt1>/Fig4<plt1> PMID:23623387
- Per2 (period circadian clock 2): Per2<tm1Drw>/Per2<tm1Drw> PMID:23193187
- Gadd45a (growth arrest and DNA-damage-inducible 45 alpha): Gadd45a<tm1Ajf>/Gadd45a<tm1Ajf> PMID:16170381
- Smap1 (small ArfGAP 1): Smap1<tm1.1Sata>/Smap1<tm1.1Sata> PMID:23434593
- Msi2 (musashi RNA-binding protein 2): Msi2<Gt(E035H03)Wrst>/Msi2<Gt(E035H03)Wrst> PMID:21613258
- Fancd2 (Fanconi anemia, complementation group D2): Fancd2<em1Tzh>/Fancd2<em1Tzh> PMID:31078270; Fancd2<Gt(OST57859)Lex>/Fancd2<Gt(OST57859)Lex> PMID:31219578
- Lrfn2 (leucine rich repeat and fibronectin type III domain containing 2): Lrfn2<Tg(CD2-Myb/en)5Kmw>/Lrfn2<+> PMID:17577922
- Chordc1 (cysteine and histidine rich domain containing 1): Chordc1<tm1Mbra>/Chordc1<+> PMID:25678499
- Ctc1 (CTS telomere maintenance complex component 1): Ctc1<tm1.1Schg>/Ctc1<tm1.1Schg> PMID:22531781
- Xrcc5 (X-ray repair complementing 5): Xrcc5<tm1Nus>/Xrcc5<tm1Nus> PMID:9294146
- Slc37a4 (solute carrier family 37 (glucose-6-phosphate transporter), member 4): Slc37a4<tm1Jyc>/Slc37a4<tm1Jyc> PMID:12925567
- Id1 (inhibitor of DNA binding 1, HLH protein): Id1<tm1Zhu>/Id1<tm1Zhu> PMID:17227850
- Islr (immunoglobulin superfamily containing leucine-rich repeat): Islr<tm1b(EUCOMM)Wtsi>/Islr<tm1b(EUCOMM)Wtsi> PMID:26924503
- Prdx2 (peroxiredoxin 2): Prdx2<tm1Yu>/Prdx2<tm1Yu> PMID:12586629
- Cebpa (CCAAT/enhancer binding protein alpha): Cebpa<tm2Btp>/Cebpa<tm2Btp> PMID:22715416
- Sac3d1 (SAC3 domain containing 1): Sac3d1<tm1Hnaka>/Sac3d1<tm1Hnaka> PMID:18838617; Sac3d1<tm1Hnaka>/Sac3d1<+> PMID:18838617
- Ptpn2 (protein tyrosine phosphatase, non-receptor type 2): Ptpn2<tm1Mtr>/Ptpn2<tm1Mtr> PMID:9271584
- Lgmn (legumain): Lgmn<tm1Ihn>/Lgmn<tm1Ihn> PMID:19106291
- Dok1 (docking protein 1): Dok1<tm1Ppp>/Dok1<tm1Ppp> PMID:11489947
- Dido1 (death inducer-obliterator 1): Dido1<tm1Cmar>/Dido1<tm1Cmar> PMID:16127461; Dido1<tm1Cmar>/Dido1<+> PMID:16127461
- Csf1 (colony stimulating factor 1 (macrophage)): Csf1<op>/Csf1<op> PMID:8045348
- Cebpe (CCAAT/enhancer binding protein epsilon): Cebpe<tm1Kgx>/Cebpe<tm1Kgx> PMID:9371821
- Clec11a (C-type lectin domain family 11, member a): Clec11a<em1Sjm>/Clec11a<em1Sjm> PMID:27976999
- Trim21 (tripartite motif-containing 21): Trim21<tm1Hm>/Trim21<tm1Hm> PMID:19494276
- Fes (Fes proto-oncogene, tyrosine kinase): Fes<tm1Mcs>/Fes<tm1Mcs> PMID:11021537
- Tal1 (T cell acute lymphocytic leukemia 1): Tal1<tm1.1Bgo>/Tal1<tm1.1Bgo> PMID:22401818
- Jak2 (Janus kinase 2): Jak2<tm1.1Jlvl>/Jak2<tm1.1Jlvl> PMID:20472827
- Csf2rb2 (colony stimulating factor 2 receptor, beta 2, low-affinity (granulocyte-macrophage)): Csf2rb2<tm1Cgb>/Csf2rb2<+> PMID:8639882; Csf2rb2<tm1Cgb>/Csf2rb2<tm1Cgb> PMID:8639882
- Bmi1 (Bmi1 proto-oncogene, polycomb ring finger): Bmi1<tm1Brn>/Bmi1<tm1Brn> PMID:7926765; Bmi1<tm1Brn>/Bmi1<tm1Brn> PMID:18366140
- Son (Son DNA binding protein): Son<em1.1Bcgen>/Son<+> PMID:38290089
- Mecom (MDS1 and EVI1 complex locus): Mecom<tm1Aspe>/Mecom<tm1Aspe> PMID:21666053
- Gpc3 (glypican 3): Gpc3<tm1Fil>/? PMID:23327927
- Gja1 (gap junction protein, alpha 1): Gja1<M1Jrt>/Gja1<+> PMID:16155213
- Ctsg (cathepsin G): Ctsg<tm3.1(PML/RARA)Ley>/Ctsg<+> PMID:20647568; Ctsg<tm2.1(PML/RARA)Ley>/Ctsg<+> PMID:20647568
- Picalm (phosphatidylinositol binding clathrin assembly protein): Picalm<tm1Towa>/Picalm<tm1Towa> PMID:22363754
- Mir146 (microRNA 146): Mir146<tm1.1Bal>/Mir146<tm1.1Bal> PMID:21576471
- Rgs18 (regulator of G-protein signaling 18): Rgs18<tm1.1Ics>/Rgs18<tm1.1Ics> PMID:25405900
- Snrnp40 (small nuclear ribonucleoprotein 40 (U5)): Snrnp40<em1Btlr>/Snrnp40<swp> PMID:31427773
- Creb3l1 (cAMP responsive element binding protein 3-like 1): Creb3l1<tm1Kaim>/Creb3l1<tm1Kaim> PMID:19767743
- Twsg1 (twisted gastrulation BMP signaling modulator 1): Twsg1<tm1Nosa>/Twsg1<tm1Nosa> PMID:12665593
- Diaph1 (diaphanous related formin 1): Diaph1<tm1Asal>/Diaph1<tm1Asal> PMID:17699759; Diaph1<tm1Asal>/Diaph1<+> PMID:17699759
- Dusp5 (dual specificity phosphatase 5): Dusp5<tm1a(KOMP)Wtsi>/Dusp5<tm1a(KOMP)Wtsi> PMID:27936095
- Nudcd3 (NudC domain containing 3): Nudcd3<em1(IMPC)Wtsi>/Nudcd3<em1(IMPC)Wtsi> PMID:38787962
- Xrcc6 (X-ray repair cross complementing 6): Xrcc6<tm1Gcl>/Xrcc6<tm1Gcl> PMID:9294146
- Nfkb1 (nuclear factor of kappa light polypeptide gene enhancer in B cells 1, p105): Nfkb1<tm1Brv>/Nfkb1<tm1Brv> PMID:9529315
- Was (Wiskott-Aldrich syndrome): Was<tm1Sbs>/Was<tm1Sbs> PMID:12730112
